autosomal dominant osteopetrosis 2
Rattus norvegicus, Rat Genome Database disease ontology annotations

An osteopetrosis characterized by autosomal dominant inheritance of sclerosis predominantly involving the spine, the pelvis, and the skull base, bone fragility and dental abscesses that has material basis in mutation in the CLCN7 gene on chromosome 16p13.

Identifier: DOID:0110938
Synonyms: Albers-Schonberg osteopetrosis; autosomal dominant osteopetrosis type 2; autosomal dominant osteopetrosis, type II; OPTA2
Parent terms: is a autosomal dominant disease; is a spinal disease; is a osteopetrosis
Evidence codes: ISO sequence orthology; ISS sequence or structural similarity

Genes annotated directly (1):
- Clcn7 (Cl-/H+ antiporter 7): ISO from OMIM; ISO from ClinVar PMID:11741829; ISS from MouseDO
